chloride channel complex (GO:0034707)
Caenorhabditis elegans, WormEnrichr library GO Cellular Component 2018

Set type: genes annotated to a Gene Ontology cellular component

Genes (27):
best-1, best-10, best-11, best-12, best-13, best-14, best-15, best-16, best-17, best-18, best-19, best-2, best-20, best-21, best-22, best-23, best-24, best-25, best-26, best-3, best-4, best-5, best-6, best-7, best-8,
best-9, C09B9.85
